Compound: LY307452
Species: Homo sapiens
Database: Probes & Drugs

Targets (9):
- GRIK3 (glutamate ionotropic receptor kainate type subunit 3): biochemical pActivity 5.47
- GRM1 (glutamate metabotropic receptor 1): biochemical pActivity 5.39
- GRM2 (glutamate metabotropic receptor 2): biochemical pActivity 5.35; cellular pActivity 4.3
- GRM3 (glutamate metabotropic receptor 3): biochemical pActivity 4.52; cellular pActivity 4.52
- GRM4 (glutamate metabotropic receptor 4): biochemical pActivity 5.39
- GRM5 (glutamate metabotropic receptor 5): biochemical pActivity 5.39
- GRM6 (glutamate metabotropic receptor 6): biochemical pActivity 5.39
- GRM7 (glutamate metabotropic receptor 7): biochemical pActivity 5.39
- GRM8 (glutamate metabotropic receptor 8): biochemical pActivity 5.39
